# calcium-dependent outer dynein arm binding

Organism: Mus musculus
Source: Gene Ontology annotations
Aspect: molecular function
Evidence codes: ISO sequence orthology

Binding to an outer dynein arm in the presence of calcium.

Genes annotated directly (1):
- Clxn (calaxin): enables, ISO

Identifier: GO:0120152
Parent terms: is a calcium-dependent protein binding
